CPXCR1 (CPX chromosome region candidate 1)
Homo sapiens, ChEA3 tissue library, pancreas

Content: genes co-expressed with the factor in samples of this tissue

Co-expressed genes (300):
CNN2P6, CST6, OR7E83P, AC008265.2, ACSM4, DDX60, F3, CSAG2, IL36RN, TENT5D, RPL30P3, EXOSC3P1, RP1-186E20.1, AC124944.4, RPS15AP32, XKR3, ZBTB32, CTB-49A3.1, SETSIP, KRT8P19, CSF2, RP11-29A2.1, RPS20P25, SETP4, ARB2BP,
EEF1A1P20, PKMP5, CENPU, MCM4, DCBLD2, UNC93B4, LRRK1, CYSRT1, GRPR, SNX19P3, MAL2, RP11-244H18.4, EI24P4, HMGB2, RPL37P3, RP11-507E23.1, PRPF38AP1, IL38, TUBAP1, SETP3, OR7E4P, LRRC61, GS1-388B5.5, RP11-448N11.1, SRP72P1,
LY6G6C, RP11-184J23.2, C13orf42, PPIAP15, MTBP, FOXM1, HMGB2P1, RP11-402P6.12, MTND6P22, P2RY2, SULT1A4, PKMP2, CLMB, OASL, RP1-97D16.1, RP11-989E6.13, VDAC1P6, RPE65, PKM, ARL14EPL, OR4C6, XRCC6P3, FEN1, RPL30P10, RP11-790J24.2,
KRT8P38, KRT125P, TCF19, TEX36, BCAR3, RP11-317N8.4, FOSL1, RP11-64D22.5, SPIN4, ENSAP2, EI24P2, RPS20P14, PCSK9, KRT8P21, AXL, RPL7P53, GPR87, RP1-232L24.2, RP11-399D15.1, YWHAZ, AC243687.1, RAET1L, IFIT3, ACTG1P20, SCGB3A2,
RPL5P31, YWHAZP2, RP11-9L18.2, TAS2R2, ITGA6, SETP2, FBXW10B, RP11-42D20.1, DSCC1, KRT18P42, KRTAP9-7, MTMR1, RPL35P4, SLC25A24, SCDP1, MYOF, KRT18P49, KRT18P67, AC013268.3, SSRP1, RP11-515E23.1, KRT8P37, FANCI, MCM3, RP11-1046B16.1,
LINC00431, HNRNPA1P33, PGAM1P12, ANKRD2, RP11-291L19.1, KRT8P7, IFNA8, STYK1, CYCSP6, SLCO1B1, RP11-385N17.3, RP11-174O3.3, KRT8P23, JPH1, RP11-730G20.2, H2BP2, FRRS1, SETP22, AC090094.1, OR7E91P, CTD-2063L20.1, KCNS2, KLF4, RP11-240B13.2, PPIAL4D,
RPL7P15, NCAPG2, PIWIL1, C2orf78, KRT8P9, GSDMC, WDHD1, RPL8P2, ATP5MGP5, RP11-693J15.3, PRELID3BP3, TPD52L2, FERMT1, SOX7, CTD-2315A10.1, NSD2, IFNWP19, HTATSF1P2, YWHAZP6, CBX3P1, RP11-1166P10.1, C8orf74, FZD6, HRCT1, ADRB2,
RPS2P2, PCNA, FEN1P1, SLC44A3-AS1, ANKS6, ANO1, RP11-467I20.3, RMI2, GJB5, CDC6, IFIT2, TUBB8P4, DCTD, PHF19, RP11-621H8.2, RP11-339A11.1, DUSP10, XXBAC-BPG246D15.9, RASA1, RP11-736I10.2, RPS20P24, PMAIP1, KRT8P18, KRT8P1, INSYN2B,
AJUBA, AIF1L, LBR, BMAL2, RFWD3, RPS3AP17, RP11-281P11.1, GAPDHP67, MTA2, ITPRID2, MTHFD1, RP3-432I18.1, ESRP1, PKMP1, ZNF311, HNRNPKP4, SERTAD4, FGFBP1, RP11-463O9.1, TMEM270, TUBB, E2F8, MEAK7, ZNF185, RP11-158N24.1,
ATG16L1, RP5-1158E12.2, EEF1A1P26, ANXA2P1, B4GALT5, PALB2, YWHAZP5, SUPT16H, CEACAMP11, IGKV1OR-3, TUBB4B, RP1-169I5.4, TFDP1, PRPF38AP2, ACSL3, ZKSCAN8P1, RP11-478B9.3, KRT8P14, E2F7, AC027682.1, CD163L1, CRYBB3, IGHVIII-38-1, CCNB1IP1P3, ST3GAL1P1,
RP11-73M18.2, FAM111B, RP11-252O18.2, YAP1, PKMP4, MICE, HSPA8P16, IRAK1, RPL39L, GRHL2, LMNB1, OR8R1P, ACTG1P23, RP1-6P5.2, RP11-578F21.2, ZNF137P, SLCO1B7, DHRS9, TACC3, CFL1P3, POP1, PKP2, EEF1A1P34, GAPDHP26, TUBBP11,
GJB3, KRT8P50, TBL1XR1, BTN1A1, ACTBP1, ZC3HAV1, COX6B1P4, RIGI, UNC93B7, SQLE, EZH2, ZBTB12, RPRD1B, MRGPRX2, RP4-736I12.1, CDC45, ORC1, FJX1, S100A2, BDNF, TRAJ43, DSN1, TRIP6, ATAD2, NUP50
